larval multidendritic neuron
Drosophila melanogaster, FlyBase phenotype annotations (phenotypic class, or the anatomical structure affected)

Sensory neuron of the larval peripheral nervous system that has multiple dendrites (Bodmer and Jan, 1987). This includes larval dendritic arborization, bipolar dendrite and tracheal dendrite neurons (Bodmer and Jan, 1987).

Identifier: FBbt:00048285
Parent terms: is a multidendritic neuron; is a primary neuron; is a embryonic/larval sensory neuron; is a larval PNS neuron; part of larval peripheral nervous system
Child terms with annotated genes: larval dorsal multidendritic neuron (81); larval lateral multidendritic neuron (5); larval ventral cluster group multidendritic neuron (13); larval abdominal multidendritic neuron (29); larval tracheal innervating neuron (1); larval multidendritic class I neuron (40); larval multidendritic class II neuron (5); larval multidendritic class III neuron (32); larval multidendritic class IV neuron (124)

Genes whose perturbation gives this phenotype (5):
- Dhc64C (Dynein heavy chain 64C): Dhc64C<4-19> PMID:36868541
- Drp1 (Dynamin related protein 1): Drp1<KG03815> PMID:36868541
- Khc (Kinesin heavy chain): Khc<27> PMID:36868541
- Sod1 (Superoxide dismutase 1): Sod1<G85R> PMID:36868541
- sw (short wing): sw<Dic-1> PMID:36868541

Further genes annotated to more specific terms (156):
Nrg, Rab5, Pdha, Imp, pdm3, grp, Lkb1, Ret, mTor, Rtca, Dark, numb, Sec71, Sec6, sna, insc, Sec5, egr, glo, ppk26, Piezo, Sema2b, Sar1, Crag, maf-S,
Dscam1, pnr, heca, prel, dsh, Pten, RtcB, lola, Grip71, AP-2alpha, chic, hh, Pka-C1, Ptp69D, usp, Nab2, nudE, Atg5, par-1, xit, mir-124, sens, ena, ct, p120ctn,
Adf1, cac, Sin1, futsch, sli, fs(1)h, AP-1-2beta, G9a, dgt6, Atat, kn, mir-9a, ppk, N, dar1, Ca-alpha1D, bdwf, GM130, Blos1, Fmr1, robl, stan, slmb, Abl, hpo,
Mical, Rac1, wts, Rab10, hiw, L2HGDH, tsr, Nup188, nanos, spas, CG15515, hid, AGO1, RluA-1, mav, gammaTub23C, Arpc1, eff, path, prd1, Ca-beta, raw, shrb, ttk, FoxP,
Vps28, Dronc, rictor, Jra, Trim9, spdo, Sox14, Ube3a, TBPH, robo1, Dysb, Rab1, Yif1, cv-c, Dlic, dgt5, Dcr-1, Rop, Patronin, cnc, AMPKalpha, cnn, unc-104, chb, AP-2mu,
Yip1d1, mys, mora, Iswi, amos, ttv, Nmnat, Atpalpha, ab, Syx7, Atg8a, Kat60, Appl, Alg10, wor, Lis-1, sn, PlexB, Oli, alphaTub84B, fne, drpr, Hus1-like, atl, Cul1,
zip, Nak, mei-41, wgn, esn, mus101
